Organism: Mus musculus
Source: Gene Ontology annotations
Aspect: biological process
Evidence codes: ISO sequence orthology

Genes annotated directly (2):
- Slc22a21: involved in, ISO
- Slc22a5: involved in, ISO

GO term: sodium-dependent organic cation transport
The directed, sodium-dependent, movement of organic cations into, out of or within a cell, or between cells, by means of some agent such as a transporter or pore.
Identifier: GO:0070715
Parent terms: is a transmembrane transport
